Relations of Homo sapiens ZNF185 in MSigDB transcription factor motif sets, through Pathway Commons

ZNF185 has its expression controlled by NFE2L1.